sequence-specific mRNA binding
Homo sapiens, Harmonizome dataset GO Molecular Function Annotations 2025

Link: http://amigo.geneontology.org/amigo/term/GO:1990825
Set type: molecular function
Association: gene-molecular function associations from curated gene annotations
Measurement: association by literature curation

Genes (12):
DHFR, DHX9, ETF1, FMR1, LARP6, LIN28A, NOVA1, NOVA2, RBM24, SHFL, SSB, TYMS
